achalasia
Homo sapiens, Harmonizome dataset DISEASES Text-mining Gene-Disease Association Evidence Scores

An esophageal disease that is characterized by an inability of the esophagus to move food toward the stomach resulting from the lower esophogeal sphincter not fully relaxing during swallowing. (Human Disease Ontology, DOID_9164)

Set type: disease
Association: gene-disease associations from automated text-mining of biomedical literature
Measurement: association by text-mining

Genes (79):
AAAS ATP12A ATP4A POMC GMPPA MC2R SEMA5A GAST BRWD1 NECTIN3 GUCY1A1 VIP KRT81 GMPPB NDC1 COL4A6 MYO5B KRT86 VIPR1 C9 DERA SSNA1 TEF HAO1 DTNA
TAC1 SYN1 MCOLN1 CDON SLC6A11 ARHGEF1 LHX4 SPRY2 GH2 RAET1E DYNLRB1 CLIC1 MANBA COL4A5 TP53 LARS1 IL33R PPY SOX3 ACHE HESX1 FHL1 PPP1R14A FUT3 LST1
PSIP1 NPY PTPN22 SIX5 RET ECI1 GAD2 ENO2 HGS HLA-DQA1 SIRPA SST MAP1B IGLV2-14 GCG NPS KLK7 PCNA CASQ2 CASQ1 IL31RA PITX1 MARS1 CPB1 MRAP
MRC1 BCHE RNASE3 NOTCH1
